Organism: Homo sapiens
Source: Human Reference Atlas ASCT+B tables
Organ: allen brain
References: Siletti, Kimberly et al. 2022. "Transcriptomic diversity of cell types across the adult human brain." bioRxiv. https://doi.org/10.1101/2022.10.12.511898; https://doi.org/10.1101/2022.10.12.511898

Gene markers (3):
GRAMD2A OR2B4P TRDN

Cell type: Epen_70, allen brain
Located in: brain
